# hindlimb digit 4 dermis

Organism: Mus musculus
Source: Alliance of Genome Resources curated wild-type expression
Aspect: anatomical structure

Genes expressed here (1):
- Pde8b (phosphodiesterase 8B): (TS23, RNA in situ) PMID:21267068

Identifier: EMAPA:18124
Parent terms: part of hindlimb digit 4 skin; part of hindlimb digit dermis
